# oxidoreductase activity, acting on other nitrogenous compounds as donors

Organism: Rattus norvegicus
Source: Gene Ontology annotations
Aspect: molecular function
Evidence codes: IDA direct assay; IEA electronic annotation; ISO sequence orthology

Catalysis of an oxidation-reduction (redox) reaction in which a nitrogenous group, excluding NH and NH2 groups, acts as a hydrogen or electron donor and reduces a hydrogen or electron acceptor.

Genes annotated directly (4):
- Mtarc1 (mitochondrial amidoxime reducing component 1): enables, IEA; ISO
- Aox1 (aldehyde oxidase 1): enables, IDA (has input nitrite) PMID:19801639
- Mtarc2 (mitochondrial amidoxime reducing component 2): enables, ISO
- Nqo2 (N-ribosyldihydronicotinamide:quinone dehydrogenase 2): enables, ISO

Further genes annotated to more specific terms (15):
Xdh, Aldh2, Uox, Cyp1a2, Suox, Ngb, Cyb5r3, Mb, Aldh1b1, Cbs, Cyb5b, Gmpr, Gmpr2, Gphn, Cygb

Identifier: GO:0016661
Parent terms: is a oxidoreductase activity
Child terms with annotated genes: nitrate reductase activity (3); oxidoreductase activity, acting on other nitrogenous compounds as donors, cytochrome as acceptor (6); oxidoreductase activity, acting on other nitrogenous compounds as donors, oxygen as acceptor (1); oxidoreductase activity, acting on other nitrogenous compounds as donors, with NAD or NADP as acceptor (4); nitrite reductase activity (11)
